Ichthyosis Prematurity Syndrome
Rattus norvegicus, Rat Genome Database disease ontology annotations

Identifier: DOID:9001309
Synonyms: Ichthyosis congenita IV; Ichthyosis, SLC27A4-related; IPS; SLC27A4-RELATED CONDITION
Parent terms: is a ichthyosis; is a syndrome; is a Premature Infant Diseases
Evidence codes: ISO sequence orthology

Genes annotated directly (1):
- Slc27a4 (solute carrier family 27 member 4): ISO from CTD; ISO from OMIM; ISO from ClinVar PMID:19631310
